Phenotype: synapse
Species: Drosophila melanogaster
Database: FlyBase phenotype annotations (phenotypic class, or the anatomical structure affected)
Description: The structural contact that is the site of transmission between neurons, identified by a presynaptic ribbon and synaptic vesicles as the input element and one or (usually) more postsynaptic elements with various specializations (membrane densities, cisternae, etc.).
Identifier: FBbt:00005114
Parent terms: is a cell component; part of neuron
Child terms with annotated genes: end plate (2); bouton (244); presynaptic ribbon (1)

Genes whose perturbation gives this phenotype (106):
- Adar (Adenosine deaminase acting on RNA): Adar<5G1> PMID:22037499
- AdoR (Adenosine receptor): AdoR<1> PMID:20371825
- alpha-Spec (alpha Spectrin): α-Spec<rg41> PMID:11404407
- Ank2 (Ankyrin 2): Ank2<f02001> PMID:24395637; Ank2<f00518> PMID:24395637; Ank2<XLΔ> (larval stage) PMID:25800091; 2 more
- AP-2alpha (Adaptor Protein complex 2, alpha subunit): AP-2α<3> PMID:9118220; AP-2α<06694> PMID:9118220
- apt (apontic): apt<MY7919>
- Arl8 (ADP ribosylation factor-like 8): Arl8<e00336> (larval stage) PMID:30115618
- Atg18a (Autophagy-related 18a): Atg18a<KG03090> (adult stage, increased number, somatic clone - tissue specific) PMID:32165611
- Atg6 (Autophagy-related 6): Atg6<1> (P-stage, increased number) PMID:32165611; Atg6<1> (adult stage, increased number, somatic clone - tissue specific) PMID:32165611
- Atg7 (Autophagy-related 7): Atg7<d4> (P-stage, increased number) PMID:32165611; Atg7<d4> (adult stage, increased number) PMID:32165611
- Atpalpha (Na pump alpha subunit): Atpα<mut> (decreased number, larval stage) PMID:38767491; Atpα<TTTF> (decreased number, larval stage) PMID:38767491; Atpα<D580F> (decreased number, larval stage) PMID:38767491; 3 more
- beat-IV (beaten path IV): beat-IV<Δ65> PMID:38381608
- ben (bendless): ben<1> PMID:18716220
- beta-Spec (beta Spectrin): β-Spec<em21> PMID:11404407; β-Spec<em6> PMID:11404407
- Blos1 (Biogenesis of lysosome-related organelles complex 1, subunit 1): Blos1<ex2> (wandering third instar larval stage) PMID:28317021
- brp (bruchpilot): brp<1.3> PMID:20980589; brp<nude> PMID:20980589; brp<5.45> PMID:20980589
- cac (cacophony): cac<20-3> PMID:19820706
- chico (chico): chico<unspecified> PMID:17021175
- CkIIalpha (casein kinase IIalpha): CkIIα<LL05896> PMID:24395637
- CkIIbeta (Casein kinase II beta subunit): CkIIβ<mbuΔA26-2L> (somatic clone) PMID:24395637
- comt (comatose): comt<4> PMID:11593041
- Cpes (Ceramide phosphoethanolamine synthase): Cpes<1> (adult stage, decreased number) PMID:36713590
- CrebB (Cyclic-AMP response element binding protein B): CrebB<b.hs> PMID:8893024; CrebB<hs.572> PMID:8893024
- Cyfip (Cytoplasmic FMR1 interacting protein): Cyfip<85.1> PMID:12818175
- Dab (Disabled): Dab<EC1> PMID:21606364
- DCTN1-p150 (Dynactin 1, p150 subunit): DCTN1-p150<Gl-1> PMID:12062020
- DIP-beta (Dpr-interacting protein beta): DIP-β<1-95> (adult stage, increased number) PMID:31300277
- dnc (dunce): Pde4<dnc-M14> PMID:8893023; Pde4<dnc-M14> PMID:10818133; Pde4<dnc-M14> PMID:8893024; 1 more
- dor (deep orange): dor<4> PMID:11018772
- Drp1 (Dynamin related protein 1): Drp1<KG03815> (larval stage) PMID:36868541
- Dscam1 (Down syndrome cell adhesion molecule 1): Dscam1<10.27.25> PMID:23764288; Dscam1<3.31.8> PMID:23764288; Dscam1<18> PMID:23764288; 1 more
- Dysb (Dysbindin): Dysb<e01028> (wandering third instar larval stage, conditional) PMID:28317021
- eag (ether a go-go): eag<1> PMID:7937834; eag<1> PMID:7691105; eag<1> PMID:8893023
- ecd (ecdysoneless): ecd<1> (heat sensitive) PMID:9133367
- Efhc1.1 (EF-hand domain containing 1.1): Efhc1.1<KO> (third instar larval stage) PMID:21835885
- egl (egalitarian): egl<unspecified>
- EndoA (Endophilin A): EndoA<EP927> PMID:11955450
- Ent2 (Equilibrative nucleoside transporter 2): Ent2<P124> PMID:20371825; Ent2<3> PMID:20371825
- Fak (Focal adhesion kinase): Fak<CG1> PMID:21515581
- Fas2 (Fasciclin 2): Fas2<e86> (ectopic) PMID:15063169; Fas2<e86> PMID:8893022; Fas2<e86> PMID:8893023; 7 more
- Fmr1 (Fragile X messenger ribonucleoprotein 1): Fmr1<3> PMID:15621528; Fmr1<Δ50M> PMID:19738924; Fmr1<Δ50M> PMID:23764288; 3 more
- futsch (futsch): futsch<K68> PMID:10839355; futsch<N94> PMID:11733059; futsch<N94> PMID:10839356; 1 more
- Galphas (G protein alpha subunit s): Gαs<B19> PMID:15063169
- Galt (Galactose-1-phosphate uridylyltransferase): Galt<Δ1AP2> (third instar larval stage) PMID:25326312
- GluRIIA (Glutamate receptor IIA): GluRIIA<SP16> (wandering third instar larval stage) PMID:28317021; GluRIIA<AD9> PMID:9427247; GluRIIA<SP16> PMID:9427247
- HDAC6 (Histone deacetylase 6): HDAC6<KO> PMID:24981865
- Hip14 (Huntingtin-interacting protein 14): Hip14<1> (somatic clone) PMID:18158335; Hip14<3> (somatic clone) PMID:18158335; Hip14<2> (somatic clone) PMID:18158335
- hiw (highwire): hiw<unspecified> PMID:11473321; hiw<ND59> PMID:10839352; hiw<ND9> PMID:10839352; 14 more
- hook (hook): hook<11> PMID:11018772
- inc (insomniac): inc<f00285> (adult stage) PMID:38498719
- Ipp (Inositol polyphosphate 1-phosphatase): Ipp<1> PMID:9655509
- kirre (kin of irre): kirre<sps-1> (decreased number) PMID:38381608
- Lapsyn (Leucine-rich repeat activity-regulated protein at synapses): Lapsyn<zg1> (third instar larval stage) PMID:21422168
- lbm (late bloomer): lbm<Y13> PMID:8596956
- Lectin-galC1 (Galactose-specific C-type lectin): Lectin-galC1<fs> (increased number, wandering third instar larval stage) PMID:33973638
- Liprin-alpha (Liprin-alpha): Liprin-α<E> (pupal stage, somatic clone) PMID:31353313; Liprin-α<F3ex15> PMID:24948803; Liprin-α<R60> PMID:24948803
- Lrp4 (LDL receptor related protein 4): Lrp4<dalek> (adult stage) PMID:28606304
- Mad (Mothers against dpp): Mad<unspecified> PMID:15046722
- Med (Medea): Med<unspecified> PMID:15046722
- mGluR (metabotropic Glutamate Receptor): mGluR<112b> PMID:18280750
- milt (milton): milt<92> PMID:16717129
- Mitofilin (mitofilin): Mitofilin<LL02849> (third instar larval stage) PMID:29456190
- mle (maleless): mle<nap-ts1> (ectopic, heat sensitive) PMID:8613752
- mth (methuselah): mth<1> PMID:12367510
- nAChRalpha6 (nicotinic Acetylcholine Receptor alpha6): nAChRα6<DAS1> (decreased number, larval stage) PMID:34074746
- NFAT (NFAT nuclear factor): NFAT<Δab> PMID:21185939
- Nlg1 (Neuroligin 1): Nlg1<Δ46> PMID:22954894
- Nlg2 (Neuroligin 2): Nlg2<GD962> (embryonic stage) PMID:21228178; Nlg2<GD962> (larval stage) PMID:21228178
- nonC (no-on-and-no-off transient C): nonC<MC45> PMID:20826458; nonC<1> PMID:20826458
- Nrg (Neuroglian): Nrg<l3> (heat sensitive) PMID:16401420; Nrg<l3> (heat sensitive); Nrg<849> PMID:16401420
- Nrx-1 (Neurexin 1): Nrx-1<Δ83> PMID:17498701
- para (paralytic): para<lk2> PMID:7691105; para<ts1> PMID:7691105; para<hd5> PMID:7691105
- Pgk (Phosphoglycerate kinase): Pgk<nubian> PMID:15140922
- Pi3K92E (Phosphatidylinositol 3-kinase 92E): Pi3K92E<D954A.UAS.Tag:MYC> PMID:21515581
- Pink1 (PTEN-induced putative kinase 1): Pink1<5> (third instar larval stage) PMID:29456190
- Pldn (Pallidin): Pldn<Δ1> (wandering third instar larval stage, conditional) PMID:28317021
- poe (purity of essence): poe<01659>
- PRL-1 (PRL-1 phosphatase): PRL-1<2> (adult stage) PMID:31048465
- Prosap (prosap): Prosap<8k> (adult stage) PMID:29074576
- Rab7 (Rab7): Rab7<Gal4-KO> PMID:24327558; Rab7<Gal4-KO> (progressive, somatic clone) PMID:24327558
- Rae1 (Rae1): Rae1<EX28> PMID:21874015
- RhoGAP100F (Rho GTPase activating protein at 100F): RhoGAP100F<dRhoGAP> (pupal stage, somatic clone) PMID:31353313; RhoGAP100F<w46> (pupal stage, somatic clone, somatic clone) PMID:31353313
- rut (rutabaga): Adcy1<rut-1> PMID:10818133; Adcy1<rut-1> PMID:10756069
- sax (saxophone): sax<unspecified> PMID:15046722
- Sec8 (Secretory 8): Sec8<Δ1> PMID:16351720; Sec8<KG02723> PMID:16351720
- sei (seizure): sei<1> (ectopic, heat sensitive) PMID:8613752
- Sema1a (Semaphorin 1a): Sema1a<k13702> PMID:9491983; Sema1a<k13702> (ectopic) PMID:9491983
- Sh (Shaker): Sh<14> PMID:7691105; Sh<7> PMID:8893023
- shi (shibire): shi<1> PMID:9770545; shi<1> PMID:12743108; shi<1> (temperature conditional) PMID:20704589; 3 more
- shot (short stop): shot<HG25> PMID:12451135; shot<3> PMID:12451135
- side-IV (sidestep IV): side-IV<Δ4-1> (ectopic) PMID:38381608
- side-VII (sidestep VII): side-VII<Δ3-4-1> (ectopic) PMID:38381608
- Sms (Spermine synthase): Sms<e00382> (adult stage) PMID:29097652
- Sod1 (Superoxide dismutase 1): Sod1<G85R> (larval stage) PMID:36868541
- Spg7 (Paraplegin): Spg7<del> (adult stage) PMID:29467464
- stai (stathmin): stai<B200> PMID:22016536
- stj (straightjacket): stj<c01305> PMID:20704589; stj<DD106> PMID:19820706
- Syt1 (Synaptotagmin 1): Syt1<AD4> (larval stage) PMID:9742137; Syt1<AD4> PMID:16546084; Syt1<AD4> (embryonic stage) PMID:11717347; 1 more
- tipE (temperature-induced paralytic E): tipE<unspecified> (ectopic, heat sensitive) PMID:8613752
- tkv (thickveins): tkv<unspecified> PMID:15046722
- ttv (tout-velu): ttv<00681b> PMID:19571145
- unc-104 (uncoordinated-104): unc-104<52> PMID:17643120; unc-104<170> PMID:17643120
- Vap33 (VAMP-associated protein 33kDa): Vap33<Δ448> PMID:17947296; Vap33<Δ166> PMID:17947296
- wit (wishful thinking): wit<unspecified> (larval stage) PMID:11856529
- wrd (well-rounded): wrd<104> PMID:24948803
- wun (wunen): wun<k09507>

Further genes annotated to more specific terms (181):
Vps35, Mob2, spict, TBPH, spas, sgg, Adf1, sxc, Gale, cora, TER94, mys, Eaat1, nolo, CCKLR-17D1, UGP, tnc, Vav, spin, Dap160, snRNA:U6atac, EndoB, stau, nemy, Als2,
Syngr, Snap25, myd, baz, dlg1, Cln7, Tak1, Dad, Ube3a, Csp, dysc, snRNA:U12, wg, Nf1, fid, Ca-alpha1D, nwk, Sec5, Octbeta1R, SERCA, Nlg3, beag, CG8004, Rab3, Sdc,
Sps2, Act57B, Lrrk, Syx18, par-1, dbo, Nmnat, scrib, trio, Torsin, DAAM, lap, Syt7, GluRIID, SiaT, Mettl3, Trpml, cmpy, Aplip1, mr, S6kII, iav, DCAF12, Cdc42, Arfip,
SkpA, Mical, eIF4E1, aft, Timp, rg, Arpc1, Pdk1, CCT3, Syp, CG17807, CG42795, Nlg4, ctp, Cln3, Dys, nmo, Mon1, KaiR1D, dally, alphaTub84B, Neto, shv, Itgbn, Mctp,
Liprin-beta, Ace, aPKC, Atg2, p38b, Pak, gig, scb, Tdc2, mir-184, Cmtr1, por, mir-315, Cbp53E, CG10984, scat, Syx4, RtGEF, FoxP, Usp5, atl, cv-c, Frq2, beta4GalNAcTA, rl,
Kat60, Fsn, Dyb, CG44249, Rab11, Synj, WASp, Cip4, Octbeta2R, ewg, Amph, Ras85D, Rbp9, Orc3, RyR, Vps29, spartin, LanA, Miro, S6KL, lace, mtgo, aux, cup, Frq1,
twf, mnb, slo, Smn, Dsk, stmA, mir-8, sesB, Syn, rictor, Lar, RagC-D, Rtnl1, Pdzd8, Gad1, Appl, par-6, Syx1A, cpx, dpr11, Atg1, foxo, Cam, Tbh, Megf8,
pAbp, Idh3a, Top3beta, Syt4, aru, Marf
